CPSF7
Homo sapiens, miEAA, miRTarBase mature

microRNAs (52):
- hsa-miR-3689d
- hsa-miR-573
- hsa-miR-6851-5p
- hsa-miR-92a-1-5p
- hsa-miR-92a-2-5p
- hsa-miR-3170
- hsa-miR-7109-5p
- hsa-miR-23b-3p
- hsa-miR-424-5p
- hsa-miR-1275
- hsa-miR-4723-5p
- hsa-miR-15a-5p
- hsa-miR-378a-3p
- hsa-miR-7111-5p
- hsa-miR-1293
- hsa-miR-6870-5p
- hsa-miR-497-5p
- hsa-miR-6751-5p
- hsa-miR-625-5p
- hsa-miR-5698
- hsa-miR-6855-5p
- hsa-miR-8057
- hsa-miR-760
- hsa-miR-3194-3p
- hsa-miR-103a-3p
- hsa-miR-6838-5p
- hsa-miR-8089
- hsa-miR-30c-2-3p
- hsa-miR-193b-5p
- hsa-miR-4450
- hsa-miR-2467-3p
- hsa-miR-16-5p
- hsa-miR-922
- hsa-miR-6822-3p
- hsa-miR-26b-5p
- hsa-miR-4795-5p
- hsa-miR-4483
- hsa-miR-6857-5p
- hsa-miR-4665-5p
- hsa-miR-6804-5p
- hsa-miR-491-5p
- hsa-miR-3616-5p
- hsa-miR-6803-5p
- hsa-miR-6792-5p
- hsa-miR-484
- hsa-miR-5010-5p
- hsa-miR-6890-5p
- hsa-miR-7847-3p
- hsa-miR-195-5p
- hsa-miR-4525
- hsa-miR-15b-5p
- hsa-miR-6134
